Set: partner
Species: Homo sapiens
Database: Harmonizome dataset GeneRIF Biological Term Annotations
Set type: biological term
Association: gene-biological term associations from literature-supported statements describing functions of genes
Measurement: association by literature curation

Genes (651):
CT45A2 GIT1 RSF1 SMG9 PIM1 CSTF1 COL7A1 NRP1 DOCK1 CDK6 LMNA KRT1 ICAM2 CD63 BAG6 HIC1 ILK ID1 PGRMC1 ANKK1 DISC1 CDK4 ADAM10 CEP43 ARHGEF7
NR4A1 UHRF1 MYB FURIN BECN1 TBXA2R KIF5C KIF4A NFKB2 PAX5 BTAF1 NDE1 DPH3 CSK MAP3K5 STIM2 TXN ARNT SLC35A2 RUNX1T1 TAF15 PSEN1 PRKAB1 MARCKS ARAF
PARD6A ERBB3 IKZF1 VCL UBD TXNDC11 CD209 SMC3 CDC5L FOXP3 KIR2DL4 RARA RGS2 SELENBP1 ITGB1 CREBBP KIDINS220 POLR2A RIC1 SRC IGH SLC5A6 BMPR2 EBF1 TRAF3
POT1 ESR2 IKBKB DDX39B ZBTB17 CCNT2 SND1 DVL1 MMACHC TRIB1 SIRT6 PSMD10 CD36 IL18 SDF4 DACH1 COPS5 DDX6 CASP8AP2 CD8A BRIP1 CMYA5 SPINK7 CYP11A1 FBLN5
ITGAV SNX1 TP63 FNBP1 PI4KB DSG2 TOM1 YY1 MED25 CCND1 RIPK2 OXT YAP1 RNF14 CCND2 NAA15 FLNA IL6 MACROD1 VDR RMDN3 COPS4 CKM ACBD3 GP1BB
ARHGDIB KCTD5 DBNDD2 PDGFRB SH3KBP1 TOP2B BAIAP2 ID2 SORT1 RTN4 PDZRN3 LIMK1 ATP7B NUP85 ARHGAP35 HBE1 MAD1L1 PHB2 EGFR BAG1 FOXP2 CCR2 PTK2B DES CSF2RA
TM2D1 ZNF200 MAPT KCNMB4 CEP350 NOD2 SYVN1 RAB15 RPP14 GPR50 MTMR6 HEY2 PSEN2 GNL3 THBD DST SYNM BUB1B EXOC1 CARS1 TRPM1 CCNE1 IRF5 KCND3 HMMR
TLN1 NECTIN2 UXT TIMP2 SF3B1 MST1 SMUG1 EHMT2 GMNN SMN1 GP2 AAMP INPP5D EAF2 ENAH MPL KHDRBS1 MTOR GAPDH MLH1 E2F1 RBBP8 PIAS1 AURKA PKN1
FUS APH1B SNTG2 ESR1 TNK2 EXOSC8 MYO6 STAT5B FOXK1 ALK CYFIP1 NFE2L2 MCC PATJ KISS1R ISCA1 TAB3 CCNB1IP1 ACTR3 CENPS ZNF580 POLDIP3 RAD51 CSNK2B ZC3HC1
NUMB RAD18 GCG USP22 RAB2A CD44 MAD2L2 TSC1 FOXO3 RPSA MPG LMAN1 SDC1 CCT5 MAP3K8 PDCD6IP KAT5 NOM1 PTK2 MYO18A PRKCA PARK7 ARID1A CDK12 STAT1
GRIN1 ETS1 DAAM1 ADAM17 MLX INPPL1 MYOM1 DUOX1 DAPK1 TPPP ASAP1 RPS8 EEF1A1 PPARA HMGN5 HDAC6 BCL2 BNIP3 SSBP1 COA3 ARRB2 GJA1 COL3A1 CCT4 CSNK2A1
XIRP1 ASPH TIMELESS NRXN1 STAT5A PAK4 FLCN AGT BAG5 XAF1 SNX9 BCL6 NF2 CAMK4 FAM161A CDT1 CDK16 CAMK2G NUP98 SRGN SCAI TRA AFF1 CCNK UBE2I
CGN NELFCD FDXR ZFYVE19 BARD1 NLGN3 PKM NPM1 SLC10A1 MIR520B NAA10 ITGB5 KCNJ3 F8 MST1R MYOM2 LAMTOR5 KRT18 PRDM16 ITGA5 MTMR9 NCOA2 RNASEL TIMP3 SOCS1
GSPT1 PDGFRA RER1 SLC19A1 MLLT10 SHOC2 MECP2 KMT2A RABAC1 HAX1 EBNA1BP2 CLDN5 RHCG TSPAN12 GRN MDM2 RASSF1 CSNK2A2 CLDN1 PRKDC S100A11 SATB2 ACTN4 CAV1 ERBB4
TSPAN1 TNS4 TFDP1 TFPT UMOD VAV2 BRAF NUDT15 SSR3 ELMO1 VIPAS39 TOP2A ETV6 EP300 CX3CR1 USP33 PCBP1 USP9X NEUROG3 CD248 KIF1B SCYL2 STOM DYNLL1 PAK2
NCAM1 MCM7 MAP4 NGFR TNKS KIAA1328 TGM2 ADIPOR1 LRPPRC DKC1 CREB3 SPOCK2 EHD1 PRKG2 BCR LGALS3BP USP7 ADAM23 CYTIP SNCA ZFP36 GKN2 PRAP1 BRCA1 INHBA
GRIN2A RFC1 EFEMP1 SEC63 ABRAXAS1 PDZK1 CBL STIM1 DTNBP1 IQGAP1 BANK1 NXN PARVA KCNE2 EPB41 IL1RN NUCLEOLIN DTNB RAPGEF6 TGFB1 KMT2C KCNE4 EGR1 FERMT2 PASK
ARAP3 MUC1 RALA FHOD1 STK11 VPS33B PPIB AFF3 POLR2M RAF1 HEY1 SIVA1 ONECUT1 IGF1R ZNF350 FZD5 FANCD2 SCARF1 CTNNB1 RASA1 SOX2 RUNX1 ATP7A YWHAQ MLLT1
IGSF8 GABBR1 GPC3 EZR ANXA2 NYX PPP2R5A SPIDR CYP7A1 DHX9 ERBB2 HCK CCAR1 APC KRT9 NOX1 ORAI1 CYP17A1 PCGF6 PECAM1 MSH3 TRAF4 ALS2 BLM MAPK8
HMGA2 SERBP1 OAS2 FKBP5 PSMB4 KRT16 CCND3 STUB1 TOP3A TAX1BP3 MAPK1 NLGN4X MCM2 DVL1P1 PCM1 TES AGAP1 TP53 CCDC85B DYNLRB1 DSC2 LRP1 PPP1R13L FNIP1 FOXP1
BCOR FGFR1 ADGRB2 NPHP1 RRBP1 ELOC PI4KA MAP1A PLIN3 KRT6A NFKB1 LRP6 AIFM1 ATF5 ZYX PDE4B MCFD2 ITGB3 ELK1 LNX1 LEF1 METTL23 NEWENTRY OIT3 CHRNA4
BCAP31 MRC1 ADIPOQ VGLL4 DCTN2 ABL1 PIR ISCA2 RELA TET2 MMADHC FDX1 PRNP KDM5A MT1A AP3B1 LRP1B SACK1D TBC1D8 COTL1 PPM1L YPEL4 TEAD1 KIFBP SPTBN5
EXOC2 THRA FEZ1 KIF5B RBM39 MARK3 VSNL1 SNAPIN FEN1 SMARCA5 RNF213 BLID BRD4 GLIS1 CLCN4 PRRX1 RNY5 ACAA2 TPM3 RACK1 ABI2 STAT3 SCARB1 F5 ZBED1
PRC1 PARD3 ATXN1L JUN CDKN2B NR0B1 NCSTN CTBP1 GNAI2 VAMP7 NR0B2 HOOK2 SNCG PCNA CD177 ARHGEF2 GAGE12I ATXN1 ETV1 ANKRD28 CEBPB RAPGEF4 POR LETM1 NOXA1
PLAUR FOXO1 TPP1 GABARAP RNF216 HLTF THRB PMP22 PDCD4 SNCAIP TOR1A LIN7B SCN9A HNRNPL ZNF219 FGF13 XIAP RTKN TWIST1 TIRAP BIRC5 LAMTOR3 CENPB UCHL1 NR5A2
DLG1 BCL2L1 DRD2 SPECC1 NRIP3 FGFR3 MYC PDZD11 SCT MVP CD2BP2 DYSF RAPGEF3 TMPO GSK3A EIF4A3 SERPINA1 G3BP1 MCIDAS MAPK9 TIAM1 RXRA CD81 BAG3 KCND2
ARFGEF3
